microRNA set: caffeine oxidase activity (GO:0034875)
Species: Homo sapiens
Database: miEAA, GO Annotations indirect mature

microRNAs (22):
hsa-let-7b-5p, hsa-miR-103a-3p, hsa-miR-107, hsa-miR-1178-3p, hsa-miR-128-3p, hsa-miR-1292-3p, hsa-miR-130b-3p, hsa-miR-143-3p, hsa-miR-196a-3p, hsa-miR-221-5p, hsa-miR-27b-3p, hsa-miR-3128, hsa-miR-4252, hsa-miR-4793-3p, hsa-miR-508-5p, hsa-miR-6512-3p, hsa-miR-6720-5p, hsa-miR-6749-5p, hsa-miR-6849-3p, hsa-miR-766-3p, hsa-miR-7703, hsa-miR-8073
